Organism: Homo sapiens
Source: miEAA, miRTarBase mature

microRNAs (26):
- hsa-miR-3652
- hsa-miR-564
- hsa-miR-5591-3p
- hsa-miR-5698
- hsa-miR-122-5p
- hsa-miR-3135b
- hsa-miR-4482-5p
- hsa-miR-106b-5p
- hsa-miR-143-5p
- hsa-miR-4495
- hsa-miR-4717-5p
- hsa-miR-1260b
- hsa-miR-4430
- hsa-miR-5704
- hsa-miR-15a-3p
- hsa-miR-6499-3p
- hsa-miR-1912-3p
- hsa-miR-6515-3p
- hsa-miR-3130-5p
- hsa-miR-1295b-5p
- hsa-miR-361-3p
- hsa-miR-5693
- hsa-miR-504-3p
- hsa-miR-1295b-3p
- hsa-miR-1236-3p
- hsa-miR-891a-3p

microRNA set: PRMT3
